Organism: Homo sapiens
Source: Alliance of Genome Resources disease annotations
Evidence codes: IEP expression pattern

Associated genes (2):
- MMP2 (matrix metallopeptidase 2): marker, IEP PMID:21658319
- MMP9 (matrix metallopeptidase 9): marker, IEP PMID:21658319

Further genes annotated to more specific terms (1):
PSTPIP1

Disease: pyoderma gangrenosum
An idiopathic, rapidly evolving, and severely debilitating disease occurring most commonly in association with chronic ulcerative colitis. It is characterized by the presence of boggy, purplish ulcers with undermined borders, appearing mostly on the legs. The majority of cases are in people between 40 and 60 years old. Its etiology is unknown.
Identifier: DOID:8553
Parent terms: is a pyoderma; is a chronic ulcer of skin; is a vascular skin disease
Child terms with annotated genes: PAPA syndrome (1)
